Organism: Homo sapiens
Source: Enrichr library Rummagene signatures
Set type: gene sets mined from supplementary tables of open-access papers
Resource: https://rummagene.com/

Labelled up (397):
INHBB, SLC11A1, SELP, SAA2, CD33, FOS, MMP12, EVI2A, NINJ1, CAPG, PTGES, AKAP12, MX1, UBE2C, REL, OSMR, IL18RAP, CCL2, IFI27, MAFB, CCL17, ALOX12, CYP1B1, ZFP36, UPP1,
IFRD1, CP, PTPRC, USP41P, GBP2, IER3, IL15, CCL8, FGR, BATF, GCH1, UHRF1, TBK1, CTSS, TNF, BASP1, APBB1IP, GUCA1A, SELL, NFKBIB, SIGLEC6, CCL20, PTX3, CCNB1, IL1B,
TCIRG1, HCLS1, GBP1, SPP1, CD37, LAMA5, PSMB8, CXCL6, CEBPD, PLEC, UBD, SPRR2D, SRM, MCM4, PIM1, DLL1, GBP3, MAFK, ACKR3, AZGP1, USP18, RFC4, IRF7, CDKN2D, UBA7,
PSMB10, IRF9, MUC5AC, ADAR, PML, PSAP, MMP15, LGALS3BP, MBD1, ATP2A2, FPR1, CSF2RA, H3-3A, LGALS9C, ETF1, SYK, SNX10, REG3G, NHERF1, BIRC5, TYROBP, IFITM2, PHLDA1, IFI30, MKI67,
TJP3, ALOX5AP, STAT1, AMPD3, GSR, IL4R, ITGB2, CCL19, IFNAR2, IL1R2, H3-5, SFRP1, CD48, NCF1B, CCL4, GSPT1, CSF3R, CISH, SLC16A3, CCR1, NFE2L1, TREM1, PSAT1, F10, AIF1,
SLC2A1, C5AR1, IL5, EGR1, PTGS2, CD44, NPAS2, PIK3CD, NCF1C, SCAMP2, BTG2, CDC6, TAP1, ARG1, MAPK13, LAP3, EDAR, MELK, SPRR2B, C3AR1, ADGRE1, ANXA1, FGA, PGLYRP1, ABCC1,
CXCL3, ASF1B, SLC7A11, ISG20, GZMA, ATF4, SLC28A2, SEMA4D, EPHA2, IL12B, DOCK2, LCP1, IL1A, PIGR, LCP2, TLR2, FOSL2, TPD52, MAT1A, CYP7B1, MAFF, HCK, GDF15, TNFAIP2, CST7,
LGMN, AGR2, STAT2, C1QA, SEMA4A, BUB1B, DOK2, TREX1, HMGA1, TGM2, SPRR2F, S100A8, NFKBIE, CD14, B4GALT1, CCL22, LCN2, IFIT2, GADD45G, RASD1, ADORA2B, BTG1, MARCO, EREG, LY96,
S100A4, RELB, RBL1, PLAUR, ALOX15, APOBEC1, NAMPT, P2RY2, CCL4L1, PPP1R10, LST1, BIRC3, BCL2L11, CEBPB, RHOB, IL13, IL17RA, HIF1A, TIMP1, CCL7, ARG2, NOS2, GUCA1ANB-GUCA1A, SLA, ZAP70,
CXCL10, FABP5P3, CDC20, PTPN2, FOSL1, CHL1, FCGR2A, IDO1, GZMB, BHLHE40, CXCL5, IL1RN, EHD1, NCF2, SOCS3, GATM, IFI35, RGS1, C1QB, EBI3, MYD88, NEK6, FCGR2B, CCNA2, GRINA,
PRC1, ETV6, DDX21, TAP2, CD72, TNFSF9, PTGIR, SPI1, GADD45A, ITGAM, IL15RA, RETNLB, S100A9, MX2, LGALS9, CXCL2, IFIT1, FGG, SGK1, CASP1, FCGR2C, CCL5, ADA, AREG, CCL11,
IFIT1B, SOD2, LGALS9B, NFKB2, TFPI2, SPRR2E, GZMH, PSME2, PLA2G7, NCF4, FPGS, CD80, APEX1, RGS4, GEM, CD68, PROCR, CCNF, KIF20A, SPRR2A, RCAN1, ITIH4, HAL, TNFAIP3, DUSP16,
CTPS1, MUC4, SPRR2G, CXCL1, TAPBP, IFITM3, ADAM8, WSB1, IER2, TNFAIP6, CD52, AZI2, RAC2, CLDN4, FCER1G, HSPA8, SQSTM1, PTGER4, SDC4, PTPN23, CDKN1A, IL6, LGALS3, ITGAX, SERPINE1,
EGR2, CSF3, ECT2, JUNB, CD83, ARHGDIB, SAA1, C3, WARS1, MMP8, PSTPIP2, MMP9, ACP5, CCN1, ATP2A1, ADM, FABP5, TGFBI, CD53, NFIL3, PLAT, NCF1, PRKCD, BDKRB1, VCAM1,
VNN1, SLPI, AURKB, LTF, CARS1, IRF4, CXCL13, ATF3, METTL1, AK2, TFF2, VARS2, TK1, IKBKE, GMIP, CTSZ, CXCL9, PLSCR1, PIK3CG, CTSK, PFKFB3, HSPA1A, SELE, TOP2A, FGL2,
IGSF6, DAXX, LY86, BCL6B, DCK, IFI27L2, IRF1, JAK2, TXNRD1, PSMB9, HMOX1, RGS16, SPHK1, IFI27L1, RRM2, CSF1, VAV1, MAP3K8, CHI3L1, CCL13, PRDX5, CCL4L2

Set: PMC2442866-pone.0002596.s001.xls-Up-Gene
Study: PMC2442866
